KRT19 (Homo sapiens): relations recorded in curated interaction databases

KRT19 interacts with ABI2 (IntAct/DIP/BioGRID/HPRD) [PMID 16189514, 24357318, 29892012, 32296183]; AGRN (BioGRID) [PMID 29872149]; AIRIM (IntAct/BioGRID) [PMID 25416956, 32296183]; AKAP9 (BioGRID) [PMID 34079125]; ALMS1 (BioGRID) [PMID 34079125]; AMOT (BioGRID) [PMID 32296183, 34079125]; AMOTL1 (BioGRID) [PMID 34079125]; AMOTL2 (IntAct/BioGRID) [PMID 25416956]; ANKRD26 (BioGRID) [PMID 34079125]; APC (IntAct/BioGRID) [PMID 20936779, 34079125]; ARHGAP32 (BioGRID) [PMID 34079125]; ARHGEF11 (BioGRID) [PMID 34079125]; ARL2 (BioGRID) [PMID 35844135]; ARL4A (IntAct/BioGRID) [PMID 32296183]; ATP2A2 (DIP) [PMID 24357318]; BACE2 (IntAct) [PMID 32814053]; BAG3 (BioGRID) [PMID 23824909, 34079125]; BCOR (BioGRID) [PMID 33722704]; BEX2 (IntAct/BioGRID) [PMID 32296183]; BFSP1 (BioGRID) [PMID 34079125]; BICD1 (BioGRID) [PMID 28718761]; BIRC6 (BioGRID) [PMID 34079125]; BRK1 (DIP) [PMID 24357318]; BTF3 (BioGRID) [PMID 33644029]; CALCOCO1 (BioGRID) [PMID 34079125].
KRT19 interacts with CAMSAP3 (BioGRID) [PMID 34079125]; CARD9 (IntAct/BioGRID) [PMID 25416956, 31515488]; CCDC138 (BioGRID) [PMID 34079125]; CCDC14 (BioGRID) [PMID 34079125]; CCDC146 (IntAct/BioGRID) [PMID 25416956]; CCDC18 (BioGRID) [PMID 34079125]; CCDC22 (BioGRID) [PMID 34079125]; CCDC77 (BioGRID) [PMID 34079125]; CCHCR1 (IntAct/BioGRID) [PMID 32296183, 34079125]; CCND1 (BioGRID) [PMID 21654808]; CDIPT (DIP) [PMID 24357318]; CDK5RAP2 (BioGRID) [PMID 34079125]; CDK9 (BioGRID) [PMID 26209609]; CEP131 (BioGRID) [PMID 34079125]; CEP152 (BioGRID) [PMID 34079125]; CEP162 (BioGRID) [PMID 34079125]; CEP164 (BioGRID) [PMID 34079125]; CEP192 (BioGRID) [PMID 34079125]; CEP290 (BioGRID) [PMID 34079125]; CEP295 (BioGRID) [PMID 34079125]; CEP350 (BioGRID) [PMID 34079125]; CEP55 (BioGRID) [PMID 34079125]; CEP57L1 (IntAct/BioGRID) [PMID 25416956]; CEP63 (BioGRID) [PMID 34079125]; CEP72 (BioGRID) [PMID 34079125].
KRT19 interacts with CEP85 (BioGRID) [PMID 34079125]; CHAT (IntAct) [PMID 32814053]; CHD3 (BioGRID) [PMID 28977666]; CHD4 (BioGRID) [PMID 28977666]; CKAP2 (BioGRID) [PMID 34079125]; CNOT10 (BioGRID) [PMID 34079125]; CNTROB (BioGRID) [PMID 34079125]; COPS4 (IntAct/BioGRID) [PMID 26871637]; CRK (BioGRID) [PMID 19380743]; CSPP1 (BioGRID) [PMID 34079125]; CTNNB1 (BioGRID) [PMID 27345400]; CUL3 (BioGRID) [PMID 35563538]; CYFIP1 (DIP) [PMID 24357318]; CYLD (BioGRID) [PMID 27591049]; DBH (IntAct) [PMID 32814053]; DCTN2 (BioGRID) [PMID 34079125]; DEPP1 (IntAct/BioGRID/HPRD) [PMID 16189514]; DGCR6L (IntAct/BioGRID/HPRD) [PMID 16189514]; DLG5 (BioGRID) [PMID 34079125]; DMD (IntAct/HPRD) [PMID 16000376]; DNAJA2 (BioGRID) [PMID 34079125]; DNMBP (BioGRID) [PMID 34079125]; DOT1L (BioGRID) [PMID 34079125]; DPP4 (BioGRID) [PMID 34709727]; DRG1 (BioGRID) [PMID 34079125].
KRT19 interacts with DSP (BioGRID) [PMID 34079125]; DST (DIP) [PMID 24357318]; DVL2 (BioGRID) [PMID 34079125]; DYNC1I1 (BioGRID) [PMID 28718761]; DYNC1I2 (BioGRID) [PMID 28718761]; DYNLRB1 (BioGRID) [PMID 28718761]; DYNLT1 (BioGRID) [PMID 28718761]; ECH1 (IntAct) [PMID 29426014]; EED (BioGRID) [PMID 24457600]; EIF4A3 (BioGRID) [PMID 23084401]; EIF4E2 (IntAct/BioGRID) [PMID 25416956]; EIF4ENIF1 (IntAct/BioGRID) [PMID 25416956]; EMC4 (BioGRID) [PMID 27342126]; ENTR1 (BioGRID) [PMID 34079125]; ERC1 (BioGRID) [PMID 34079125]; ESR1 (BioGRID) [PMID 20348541]; EXOC4 (BioGRID) [PMID 34079125]; EXOC8 (IntAct/BioGRID/HPRD) [PMID 16189514, 32296183]; FAM107A (IntAct/BioGRID/HPRD) [PMID 16189514]; FAM124B (IntAct/BioGRID) [PMID 25416956]; FAM83H (BioGRID) [PMID 34079125]; FANCG (IntAct/BioGRID/HPRD) [PMID 16189514, 31515488]; FGFR3 (IntAct) [PMID 32814053]; FN1 (BioGRID) [PMID 19738201]; GAS8 (BioGRID) [PMID 34079125].
KRT19 interacts with GCC2 (BioGRID) [PMID 34079125]; GFAP (IntAct/BioGRID) [PMID 25910212, 32296183, 32814053, 34079125]; GLYCTK (IntAct/BioGRID) [PMID 32296183]; GRB2 (BioGRID) [PMID 19380743]; GSN (IntAct) [PMID 32814053]; H2AC4 (BioGRID) [PMID 27248496]; H2AC8 (BioGRID) [PMID 27248496]; H2BC3 (BioGRID) [PMID 27248496]; H4C1 (BioGRID) [PMID 27248496]; H4C11 (BioGRID) [PMID 27248496]; H4C12 (BioGRID) [PMID 27248496]; H4C13 (BioGRID) [PMID 27248496]; H4C14 (BioGRID) [PMID 27248496]; H4C15 (BioGRID) [PMID 27248496]; H4C16 (BioGRID) [PMID 27248496]; H4C2 (BioGRID) [PMID 27248496]; H4C3 (BioGRID) [PMID 27248496]; H4C4 (BioGRID) [PMID 27248496]; H4C5 (BioGRID) [PMID 27248496]; H4C6 (BioGRID) [PMID 27248496]; H4C8 (BioGRID) [PMID 27248496]; H4C9 (BioGRID) [PMID 27248496]; HAUS1 (IntAct/BioGRID) [PMID 25416956]; HAUS2 (BioGRID) [PMID 34079125]; HAUS4 (BioGRID) [PMID 34079125].
KRT19 interacts with HAUS5 (BioGRID) [PMID 34079125]; HAUS6 (BioGRID) [PMID 34079125]; HAUS8 (BioGRID) [PMID 34079125]; HEXIM1 (BioGRID) [PMID 29845934]; HGS (IntAct/BioGRID/HPRD) [PMID 16189514, 32296183, 34079125]; HOOK1 (BioGRID) [PMID 28718761]; HOOK3 (BioGRID) [PMID 28718761]; HRAS (IntAct) [PMID 32814053]; HTRA2 (IntAct) [PMID 32814053]; HTT (IntAct) [PMID 32814053]; IFT57 (BioGRID) [PMID 34079125]; IFT74 (BioGRID) [PMID 34079125]; IGFBP3 (BioGRID) [PMID 30725116]; IKZF3 (IntAct/BioGRID) [PMID 25416956]; INA (BioGRID) [PMID 34079125]; ISG15 (BioGRID) [PMID 33024031]; ITGA4 (BioGRID) [PMID 22623428]; JPH3 (IntAct) [PMID 32814053]; KANK2 (BioGRID) [PMID 34079125]; KDM1A (IntAct/BioGRID) [PMID 23455924]; KIAA0753 (BioGRID) [PMID 34079125]; KIAA1671 (BioGRID) [PMID 34079125]; KIF15 (BioGRID) [PMID 34079125]; KIF1C (BioGRID) [PMID 34079125]; KIF7 (BioGRID) [PMID 34079125].
KRT19 interacts with KIFC3 (IntAct/BioGRID) [PMID 25416956]; KLC4 (BioGRID) [PMID 34079125]; KLK6 (IntAct) [PMID 32814053]; KRT1 (IntAct/BioGRID) [PMID 32296183]; KRT15 (IntAct/BioGRID/HPRD) [PMID 16189514]; KRT17 (BioGRID) [PMID 29859926]; KRT18 (DIP/BioGRID) [PMID 24357318, 34079125]; KRT2 (IntAct/BioGRID) [PMID 25416956, 25910212, 31515488, 32296183]; KRT3 (IntAct/BioGRID) [PMID 32296183]; KRT4 (IntAct/BioGRID) [PMID 32296183]; KRT5 (IntAct/BioGRID) [PMID 32296183]; KRT6A (IntAct/BioGRID) [PMID 32296183]; KRT6B (IntAct/BioGRID/HPRD) [PMID 16189514, 32296183]; KRT6C (IntAct/BioGRID) [PMID 32296183]; KRT71 (IntAct/BioGRID) [PMID 32296183]; KRT72 (IntAct/BioGRID) [PMID 32296183]; KRT74 (IntAct/BioGRID) [PMID 32296183]; KRT75 (IntAct/BioGRID) [PMID 32296183]; KRT77 (IntAct/BioGRID) [PMID 32296183]; KRT78 (IntAct/BioGRID) [PMID 32296183]; KRT79 (IntAct/BioGRID) [PMID 32296183]; KRT8 (IntAct/DIP/BioGRID) [PMID 24357318, 32296183, 34079125]; KRT80 (IntAct/BioGRID) [PMID 32296183]; KRT81 (IntAct/BioGRID) [PMID 32296183]; KRT83 (IntAct/BioGRID) [PMID 32296183].
KRT19 interacts with KRT85 (IntAct/BioGRID) [PMID 32296183]; KRT86 (IntAct/BioGRID) [PMID 32296183]; KTN1 (BioGRID) [PMID 34079125]; LARP7 (BioGRID) [PMID 29845934]; LCP1 (DIP) [PMID 24357318]; LENG1 (IntAct/BioGRID) [PMID 32296183]; LGALS14 (IntAct/BioGRID) [PMID 32296183]; LILRB3 (IntAct) [PMID 26769854]; LIMA1 (DIP) [PMID 24357318]; LMNB1 (BioGRID) [PMID 34079125]; LPP (BioGRID) [PMID 34079125]; LUC7L2 (BioGRID) [PMID 34907164]; LUZP1 (BioGRID) [PMID 34079125]; LZTS2 (BioGRID) [PMID 34079125]; MAGOH (BioGRID) [PMID 23084401]; MCM5 (BioGRID) [PMID 25963833]; MLLT6 (BioGRID) [PMID 34079125]; MPHOSPH9 (BioGRID) [PMID 34079125]; MYO18A (DIP) [PMID 24357318]; MYO5C (BioGRID) [PMID 34079125]; NCKAP1 (DIP) [PMID 24357318]; NCKAP5L (BioGRID) [PMID 34079125]; NDC80 (BioGRID) [PMID 34079125]; NEFL (IntAct) [PMID 32814053]; NEFM (BioGRID) [PMID 34079125].
KRT19 interacts with NFKBID (IntAct/BioGRID) [PMID 32296183]; NFX1 (BioGRID) [PMID 31059266]; NHSL1 (DIP) [PMID 24357318]; NIN (BioGRID) [PMID 28718761, 34079125]; NINL (BioGRID) [PMID 26485645]; NR2C2 (BioGRID) [PMID 30463901]; NUDT19 (BioGRID) [PMID 34079125]; NUP88 (BioGRID) [PMID 34079125]; NUPR1 (BioGRID) [PMID 32780723]; ODF2L (BioGRID) [PMID 34079125]; OFD1 (BioGRID) [PMID 34079125]; PAN2 (BioGRID) [PMID 23398456]; PATL1 (BioGRID) [PMID 34079125]; PAWR (BioGRID) [PMID 34079125]; PCDHB12 (IntAct/BioGRID) [PMID 32296183]; PCM1 (IntAct/BioGRID/HPRD) [PMID 16189514, 34079125]; PCNT (BioGRID) [PMID 34079125]; PIBF1 (BioGRID) [PMID 34079125]; PIK3C2A (DIP) [PMID 24357318]; PKN1 (IntAct/BioGRID) [PMID 32296183]; PLEC (BioGRID) [PMID 34079125]; PLEKHA5 (IntAct/BioGRID) [PMID 20936779]; PLEKHG1 (BioGRID) [PMID 34079125]; PNN (BioGRID/HPRD) [PMID 10809736]; POLL (IntAct/BioGRID) [PMID 32296183].
KRT19 interacts with POLR1C (IntAct/BioGRID) [PMID 25416956]; POU5F1 (BioGRID) [PMID 21151833]; PPP1R13B (BioGRID) [PMID 34079125]; PPP1R18 (IntAct/BioGRID) [PMID 25416956]; PRKCG (IntAct) [PMID 32814053]; PRKN (BioGRID) [PMID 35256949]; PRPH (IntAct/BioGRID) [PMID 32296183, 32814053, 34079125]; PSMA1 (IntAct/BioGRID) [PMID 32296183]; PSMC2 (BioGRID) [PMID 34079125]; PSMC4 (BioGRID) [PMID 34079125]; PTMA (BioGRID) [PMID 30719818]; RAC1 (BioGRID) [PMID 27345400]; RAF1 (IntAct) [PMID 15314064]; RB1CC1 (BioGRID) [PMID 34226595]; RCOR3 (IntAct/BioGRID) [PMID 32296183]; RET (BioGRID) [PMID 16189514, 34079125]; RGPD5 (BioGRID) [PMID 34079125]; RGPD6 (BioGRID) [PMID 34079125]; RNF113A (BioGRID) [PMID 35819319]; RNF123 (BioGRID) [PMID 29676528]; RNF208 (BioGRID) [PMID 31862882]; RNF31 (BioGRID) [PMID 27545878]; RUFY3 (BioGRID) [PMID 34079125]; SALL2 (BioGRID) [PMID 34079125]; SFI1 (IntAct/BioGRID/HPRD) [PMID 16189514].
KRT19 interacts with SFN (IntAct/BioGRID) [PMID 36931259]; SGF29 (IntAct/BioGRID) [PMID 32296183]; SIRT2 (BioGRID) [PMID 34079125]; SMARCB1 (IntAct/BioGRID) [PMID 27229929]; SMARCE1 (IntAct/BioGRID) [PMID 32296183, 34079125]; SMG7 (BioGRID) [PMID 34079125]; SNAPIN (IntAct/BioGRID) [PMID 32296183, 34079125]; SNX2 (BioGRID) [PMID 34079125]; SPAG5 (BioGRID) [PMID 34079125]; SPG21 (IntAct/BioGRID) [PMID 32296183]; SPICE1 (BioGRID) [PMID 34079125]; SSX2IP (BioGRID) [PMID 34079125]; SYNM (BioGRID) [PMID 34079125]; TBC1D31 (BioGRID) [PMID 34079125]; TBC1D7 (IntAct/BioGRID) [PMID 25416956, 31515488, 32296183]; TBKBP1 (BioGRID) [PMID 34079125]; TCHP (IntAct/BioGRID) [PMID 32296183, 34079125]; TEX9 (BioGRID) [PMID 34079125]; TFCP2 (BioGRID) [PMID 31501420]; TFPT (IntAct/BioGRID) [PMID 25416956]; TGM2 (IntAct/DIP) [PMID 20080707]; THOC7 (BioGRID) [PMID 34079125]; TIMM50 (DIP) [PMID 24357318]; TNF (BioGRID) [PMID 27545878]; TNIP2 (BioGRID) [PMID 27609421, 34079125].
KRT19 interacts with TNRC6A (BioGRID) [PMID 34079125]; TNRC6B (BioGRID) [PMID 34079125]; TP53BP2 (BioGRID) [PMID 34079125]; TRIM26 (BioGRID) [PMID 33869196]; TRIM37 (BioGRID) [PMID 33194618]; TRIM67 (BioGRID) [PMID 36215168]; TRPM7 (BioGRID) [PMID 34079125]; TTLL5 (BioGRID) [PMID 34079125]; TUBG1 (HPRD) [PMID 10444072]; UBE2A (BioGRID) [PMID 28031328]; UBE2I (BioGRID) [PMID 25416956]; UCHL5 (BioGRID) [PMID 21800051]; USHBP1 (IntAct/BioGRID/HPRD) [PMID 16189514]; USP32 (IntAct/BioGRID) [PMID 19615732]; USP54 (BioGRID) [PMID 34079125]; VCAM1 (IntAct/BioGRID) [PMID 19738201, 22623428]; VIM (BioGRID) [PMID 34079125]; WASF1 (DIP) [PMID 24357318]; WASF2 (DIP) [PMID 24357318]; WASF3 (DIP) [PMID 24357318]; WDR5 (BioGRID) [PMID 33022573]; WDR76 (BioGRID) [PMID 27248496, 31353912]; WFS1 (IntAct) [PMID 32814053]; YAP1 (BioGRID) [PMID 31501420]; YWHAG (IntAct/BioGRID) [PMID 36931259].
KRT19 interacts with YWHAH (IntAct/BioGRID) [PMID 36931259]; YWHAQ (IntAct/BioGRID) [PMID 36931259]; YWHAZ (IntAct) [PMID 15314064]; ZNF638 (IntAct/BioGRID/HPRD) [PMID 16189514]; ZRANB1 (BioGRID) [PMID 35944360].